p62sqstm1
Homo sapiens, Harmonizome dataset GeneRIF Biological Term Annotations

Set type: biological term
Association: gene-biological term associations from literature-supported statements describing functions of genes
Measurement: association by literature curation

Genes (10):
BECN1, CLEC7A, GABARAP, MAP1LC3A, MAP1LC3B, MTOR, NLRP3, NOD2, SQSTM1, SYK
